# hemangioblast cell differentiation

Organism: Danio rerio
Source: Gene Ontology annotations
Aspect: biological process
Evidence codes: IDA direct assay; IMP mutant phenotype

The process in which a relatively unspecialized cell acquires the characteristics of a mature hemangioblast. Hemangioblasts are the proposed common precursor of blood and endothelial lineages.

Genes annotated directly (6):
- aggf1 (angiogenic factor with G-patch and FHA domains 1): acts upstream of or within, IMP PMID:24277077
- erg (ETS transcription factor ERG): acts upstream of or within, IDA PMID:19027849
- etv5a (ETS variant transcription factor 5a): acts upstream of or within, IMP PMID:24101720
- hoxd4a (homeobox D4a): acts upstream of or within, IMP PMID:32302038
- lclat1 (lysocardiolipin acyltransferase 1): acts upstream of or within, IMP PMID:18388326
- tal1 (T-cell acute lymphocytic leukemia 1): acts upstream of or within, IMP PMID:18388326; IDA PMID:9670018 | involved in, IMP PMID:14602685; IMP PMID:9670018

Shown not to apply (1):
- hhex (hematopoietically expressed homeobox): involved in, IMP PMID:11003831

Identifier: GO:0060217
Parent terms: is a mesodermal cell differentiation; part of primitive hemopoiesis
